Organism: Bos taurus
Source: Gene Ontology annotations
Aspect: biological process
Evidence codes: IBA biological aspect of ancestor; IEA electronic annotation; ISS sequence or structural similarity

Genes annotated directly (3):
- MANBA (mannosidase beta): involved in, IBA; ISS
- FBXO2 (F-box protein 2): involved in, ISS; IBA
- NGLY1 (N-glycanase 1): involved in, IEA; IBA

Genes annotated directly: involved in, IBA (5):
F1MKA7, FBXO6, LOC508086, LOC786995, NCCRP1

Genes annotated directly: involved in, IEA (4):
EDEM3, GLB1, NEU2, NEU4

Further genes annotated to more specific terms (20):
- ADAMTS20 (ADAM metallopeptidase with thrombospondin type 1 motif 20)
- ADAMTS12 (ADAM metallopeptidase with thrombospondin type 1 motif 12)
- IDS (iduronate 2-sulfatase)
- GALNS (galactosamine (N-acetyl)-6-sulfatase)
- SULF1 (sulfatase 1)
- NAGLU (N-acetyl-alpha-glucosaminidase)
- SGSH (N-sulfoglucosamine sulfohydrolase)
- MMP12 (matrix metallopeptidase 12)
- HYAL4 (hyaluronidase 4)
- GNS (glucosamine (N-acetyl)-6-sulfatase)
- SULF2 (sulfatase 2)
- HYAL1 (hyaluronidase 1)
- IDUA (alpha-L-iduronidase)
- HPSE (heparanase)
- HEXA (hexosaminidase subunit alpha)
- CTSV (cathepsin V)
- LOC101904377 (beta-glucuronidase-like)
- GPC1 (glypican 1)
- HGSNAT (heparan-alpha-glucosaminide N-acetyltransferase)
- ADAMTS4 (ADAM metallopeptidase with thrombospondin type 1 motif 4)

GO term: glycoprotein catabolic process
The chemical reactions and pathways resulting in the breakdown of a glycoprotein, a protein that contains covalently bound glycose (i.e. monosaccharide) residues; the glycose occurs most commonly as oligosaccharide or fairly small polysaccharide but occasionally as monosaccharide.
Identifier: GO:0006516
Synonyms: glycoprotein breakdown; glycoprotein catabolism; glycoprotein degradation
Parent terms: is a glycoprotein metabolic process; is a protein catabolic process; is a carbohydrate derivative catabolic process
Child terms with annotated genes: proteoglycan catabolic process (19); elastin catabolic process (2)
